# Left ventricular noncompaction cardiomyopathy

Organism: Homo sapiens
Source: DisGeNET, all sources
Class: Disease or Syndrome

Score 0.3 or more (2):
- TAFAZZIN (tafazzin, phospholipid-lysophospholipid transacylase)
- ACTC1 (actin alpha cardiac muscle 1)

Score 0.1 to 0.3 (9):
MYH7, DTNA, SCN5A, TTN, MIB1, DSP, MIPEP, RYR2, TTN-AS1

Score below 0.1, mostly text-mined (28):
- TNNT2 (troponin T2, cardiac type)
- HCN4 (hyperpolarization activated cyclic nucleotide gated potassium channel 4)
- NKX2-5 (NK2 homeobox 5)
- CYP2C9 (cytochrome P450 family 2 subfamily C member 9)
- FBN1 (fibrillin 1)
- GATA4 (GATA binding protein 4)
- GJA1 (gap junction protein alpha 1)
- MT-CO3 (mitochondrially encoded cytochrome c oxidase III)
- NONO (non-POU domain containing octamer binding)
- NOTCH1 (notch receptor 1)
- PRKN (parkin RBR E3 ubiquitin protein ligase)
- PLEC (plectin)
- TPM1 (tropomyosin 1)
- YWHAE (tyrosine 3-monooxygenase/tryptophan 5-monooxygenase activation protein epsilon)
- LDB3 (LIM domain binding 3)
- PLEKHM2 (pleckstrin homology and RUN domain containing M2)
- NNT (nicotinamide nucleotide transhydrogenase)
- SMUG1 (single-strand-selective monofunctional uracil-DNA glycosylase 1)
- CASZ1 (castor zinc finger 1)
- TBX20 (T-box transcription factor 20)
- MYH7B (myosin heavy chain 7B)
- PRDM16 (PR/SET domain 16)
- SLC39A8 (solute carrier family 39 member 8)
- MUL1 (mitochondrial E3 ubiquitin protein ligase 1)
- NUBPL (NUBP iron-sulfur cluster assembly factor, mitochondrial)
- CBLL2 (Cbl proto-oncogene like 2)
- XIRP1 (xin actin binding repeat containing 1)
- RBM20 (RNA binding motif protein 20)

UMLS: C4021133
